Organism: Homo sapiens
Source: Probes & Drugs

Targets (12):
- LMNA (lamin A/C): biochemical pActivity 5.2
- ADRA2C (adrenoceptor alpha 2C): biochemical pActivity 8.82
- ADRA2A (adrenoceptor alpha 2A): biochemical pActivity 8.82
- HTR1B (5-hydroxytryptamine receptor 1B): biochemical pActivity 5.7
- CHRM1 (cholinergic receptor muscarinic 1): biochemical pActivity 4.8
- NFO: biochemical pActivity 4.4
- NISCH (nischarin): biochemical pActivity 8.32; cellular pActivity 9.78
- ADRA2B (adrenoceptor alpha 2B): biochemical pActivity 8.82
- HTR1D (5-hydroxytryptamine receptor 1D): biochemical pActivity 7.3
- CYP2D6 (cytochrome P450 family 2 subfamily D member 6 (gene/pseudogene)): biochemical pActivity 5.4
- BLM (BLM RecQ like helicase): biochemical pActivity 6.9
- CYP1A2 (cytochrome P450 family 1 subfamily A member 2): biochemical pActivity 4.8

Compound: PI-CLONIDINE
